non-canonical Wnt signaling pathway (GO:0035567)
Drosophila melanogaster, FlyEnrichr library GO Biological Process GeneRIF Predicted zscore

Set type: genes predicted for the term from their co-expression with genes already linked to it

Genes (60):
ab, AGO1, Antp, Blimp-1, Btk, CadN, CG33791, chb, comm, cpo, drl, ed, elav, elB, Fas3, fkh, fz2, gcm, grn, gukh, hbs, hh, hid, how, Hr3,
hth, if, jar, jing, jvl, Kank, kat-60L1, kn, lilli, lmd, mid, mirr, nkd, noc, Nrg, numb, ogre, pyr, Rbfox1, rg, RhoGEF3, rib, S, salm, sick,
sog, Srpk79D, stx, tio, toc, Toll-6, trn, twin, vn, vvl
